Organism: Saccharomyces cerevisiae S288C
Source: Alliance of Genome Resources disease annotations
Evidence codes: IEA electronic annotation

Associated genes (15):
- AMD1 (AMP deaminase): implicated via orthology, IEA based on AMPD3 (Hsa)
- TUB4 (gamma-tubulin): implicated via orthology, IEA based on TUBG1 (Hsa)
- HMG1 (hydroxymethylglutaryl-CoA reductase (NADPH) HMG1): implicated via orthology, IEA based on HMGCR (Hsa)
- ESBP6 (Esbp6p): implicated via orthology, IEA based on SLC16A1 (Hsa)
- YAT1 (carnitine O-acetyltransferase YAT1): implicated via orthology, IEA based on CPT2 (Hsa)
- APL4 (AP-1 complex subunit gamma): implicated via orthology, IEA based on AP1G1 (Hsa)
- ACC1 (acetyl-CoA carboxylase ACC1): implicated via orthology, IEA based on pod-2 (Cel)
- HMG2 (hydroxymethylglutaryl-CoA reductase (NADPH) HMG2): implicated via orthology, IEA based on HMGCR (Hsa)
- NMT1 (glycylpeptide N-tetradecanoyltransferase NMT1): implicated via orthology, IEA based on nmt-1 (Cel)
- HFA1 (acetyl-CoA carboxylase HFA1): implicated via orthology, IEA based on pod-2 (Cel)
- YJL070C (metallo-dependent hydrolase superfamily protein): implicated via orthology, IEA based on AMPD3 (Hsa)
- HMX1 (Hmx1p): marker via orthology, IEA based on Hmox1 (Rno)
- YPR003C (uncharacterized protein): implicated via orthology, IEA based on SLC26A2 (Hsa)
- HEM1 (5-aminolevulinate synthase): marker via orthology, IEA based on Alas1 (Rno)
- PKC1 (protein kinase C): marker via orthology, IEA based on Prkcd (Rno)

Further genes annotated to more specific terms (203):
AAC1, AAC3, AAH1, ABF2, ACT1, AFG3, ALA1, ALD2, ALD3, ALD4, ALD5, ALD6, AQY1, ATP1, ATP6, BET1, BOS1, BRF1, BUD32, CAT5, CCC2, CCH1, CDC48, CGI121, CKB1,
CKB2, CKI1, CLD1, COA6, COF1, COQ1, COQ2, COQ4, COQ5, COQ6, COQ8, COQ9, COX10, COX11, COX12, COX13, COX15, COX3, CQD1, CTA1, CTT1, CUP9, CYK3, DML1, DNA2,
DUR12, DYN1, ECM18, EKI1, ERG13, ERS1, ERV1, EST2, FAD1, FAT1, FIS1, FOX2, FUM1, FUN26, FZO1, GAT1, GBP2, GCD6, GCN2, GIS2, GLE1, GLR1, GPM1, GPM2, GZF3,
HNT1, HRP1, HRR25, HSC82, HSF1, HSP82, ICT1, ISU1, ISU2, KAE1, LSC2, MCH2, MCH4, MCH5, MEU1, MGM1, MIP1, MIX17, MLC1, MLC2, MLH2, MNN14, MNN4, MRM2, MSM1,
MSP1, MSS4, MSY1, MTR10, MYO1, NHP10, NOP13, NPL3, NUC1, NUP133, NUP82, NUP84, PAH1, PCC1, PEP4, PET191, PET9, PFK1, PFK2, PFY1, PHO84, PHS1, PMT2, PMT3, PMT4,
PMT6, POL30, PRS1, PRS2, PRS3, PRS4, PSA1, PTP1, PUS1, PUS2, RAD10, RAD3, RAT1, RNH1, RNR1, RNR2, RNR3, RNR4, RPT6, RQT4, RSO55, RSP5, RVS161, RVS167, SAC6,
SAS3, SCO1, SCY1, SDH2, SFT1, SGN1, SHE4, SHM2, SIL1, SIS1, SLM3, SNC1, SOD1, SOD2, STE24, STE4, SUA5, SUI2, TCA17, TDA1, TEP1, THO2, TIM22, TIM23, tL(UAA)Q,
TOM1, TOM20, TOP3, TOR1, TOR2, TPM1, TRE1, TRM5, TRM82, TUB1, TUB2, TUB3, UBA1, UBX4, URA2, VAS1, VMA21, VPS1, VPS33, VPS73, VVS1, YAH1, YGR127W, YLR001C, YML096W,
YMR1, YPK3, YTA12

Disease: muscular disease
A musculoskeletal system disease that affects the muscles.
Identifier: DOID:0080000
Synonyms: muscle disorder; muscle disorders; muscular diseases
Parent terms: is a musculoskeletal system disease; is a neuromuscular disease
Child terms with annotated genes: Gamstorp-Wohlfart syndrome (1); Chanarin-Dorfman syndrome (3); glycogen storage disease X (2); Marinesco-Sjogren syndrome (1); arthrogryposis multiplex congenita (12); familial periodic paralysis (2); diaphragm disease (19); systemic primary carnitine deficiency disease (1); myotonic disease (5); fibromyalgia (2); muscle tissue disease (158); chronic fatigue syndrome (1); Rhabdomyolysis (5); Muscle Rigidity (2); Muscle Weakness (8); Contracture (7); Muscle Spasticity (11); tendinitis (1)
